# TLK1 (tousled like kinase 1)

Organism: Homo sapiens
Source: KEA3, GTEx.coexp library
Content: genes co-expressed with the kinase across GTEx samples

Co-expressed genes (300):
ADAR AFTPH AGPAT5 AICDA ALG1L2 ANGPTL6 ANKIB1 ANKRD33B AP1S3 AP3S1 APELA APOBEC3H ATAD5 B3GNT2 B4GALT6 BCAS4 BCL2 BEND4 BFSP2 BFSP2-AS1 BLNK BORA BRCA2 BRI3BP BTLA
BUB1 BUB1B C5orf34 CAND1 CBX3 CBX5 CCDC26 CCNI2 CCR6 CCR7 CCR8 CD226 CD40 CD48 CD70 CD79A CD80 CDC23 CDC42SE2 CENPH CENPM CHRNA6 CLEC17A CLEC2D CLECL1
CLLU1-AS1 CLNK CPOX CSTF3-DT DARS1 DCAF7 DDHD1 DEPDC1B DLGAP4-AS1 DTL E2F7 EAF2 EBI3 EDEM1 EDRF1-AS1 EED EIF2AK2 EME1 EML2-AS1 ENO1 ENTPD1 ESCO2 ETV3L FAM111B FAM215A
FANCD2 FANCI FBXO43 FCER2 FCRL5 FCRLA FFAR1 FIRRE FNBP1 GCSAM GINS2 GLYATL1B GPR15 GPR174 GPR55 GSDME HELLS HESX1 HLA-DPB2 HLA-DQA1 HMGB2 HMHB1 HMSD HMX2 HMX3
HVCN1 IFI44L IFIH1 IFNA2 IFNG-AS1 IKZF2 IKZF3 IL21R IL23R IL4I1 IL9R INTS2 IQCB1 IRAG2 IRF4 IRF5 ITGA4 ITGB3BP KCNQ5-IT1 KIF2A KNTC1 KRT19P2 LACTB2-AS1 LGALS14 LINC00158
LINC00426 LINC00996 LINC01033 LINC01056 LINC01058 LINC01215 LINC01258 LINC01307 LINC01572 LINC01675 LINC01694 LINC01732 LINC01749 LINC02539 LINC02909 LPXN LRP8-DT LTA LY75 LY86-AS1 MACROD2 MAD2L1 MCM2 MCOLN2 METTL8
MIR155HG MIR3142HG MIR3681HG MIR5195 MKI67 MLLT3 MMS22L MND1 MNX1-AS1 MS4A1 MTF2 MTFR2 MX1 MYBL2 NBN NCAPD2 NCAPH NCR2 NEK6 NEMP1 NEUROG2 NEXMIF NFKBIE NSD2 NUDT21
NUP210 NUSAP1 OAS2 OAS3 OCSTAMP OR2G6 OR2T3 OR6S1 ORC6 OSTN-AS1 P2RY10 PAICS PARP1 PAX5 PCNA PDS5B PGAM1 PI4K2B PIF1 PIK3CD-AS2 PLCG2 PLK4 PMAIP1 PNOC POLQ
POT1 POU2AF1 POU2F2 PPAT PRDM13 PRPSAP2 PSIP1 RAD21 RAD51AP1 RAD54B RBBP4 RFC3 RFC5 RFX3-DT RFX5 RHEBL1 RMI2 RNGTT RNU5A-1 RORA-AS1 RUMY1 RUMY2 RUMY4 SASS6 SCARNA9
SCIMP SEMA7A SEPTIN6 SET SGO1 SLAMF1 SLAMF7 SLBP SMARCA5 SMARCC1 SMC2 SNX25 SPIB SPN STAP1 STAT1 STIL STRBP SUB1 SUPT16H SUZ12 TASOR TCEA1 TCL1A TDP1
TEC TEX9 TIFA TLR10 TLR7 TMED8 TMEM131L TMEM156 TMEM277P TMPO TMSB15B-AS1 TMSB4X TNF TNFRSF13B TNFRSF13C TNFRSF17 TNFRSF8 TNFSF11 TNFSF9 TOPBP1 TRAF1 TRAF3 TSPAN33 TTC41P TTF2
TYMS UBE2E1 UBE2J1 UBR5 UBR7 USP12 VASH2 VRK1 WDFY4 WDHD1 WDR76 WNT10A XRCC2 XXYLT1-AS2 ZBTB32 ZC3H12D ZCCHC7 ZGRF1 ZMAT3 ZNF257 ZNF292 ZNF318 ZNF695 ZNF724 ZNF878
